receptors, cell migration (M109)
Homo sapiens, Blood transcription modules (Li and others, 2014)

Genes (15):
- BCL2 (BCL2 apoptosis regulator)
- C3AR1 (complement C3a receptor 1)
- CCR1 (C-C motif chemokine receptor 1)
- CCR2 (C-C motif chemokine receptor 2)
- CCR7 (C-C motif chemokine receptor 7)
- CORO1A (coronin 1A)
- GATA3 (GATA binding protein 3)
- IL6R (interleukin 6 receptor)
- LEF1 (lymphoid enhancer binding factor 1)
- LRRK2 (leucine rich repeat kinase 2)
- NCKAP1L (NCK associated protein 1 like)
- S1PR1 (sphingosine-1-phosphate receptor 1)
- SYNE2 (spectrin repeat containing nuclear envelope protein 2)
- TGFBR3 (transforming growth factor beta receptor 3)
- TRIB1 (tribbles pseudokinase 1)
